# muscle organ morphogenesis

Organism: Danio rerio
Source: ZFIN single-gene phenotypes, by affected structure or process
Aspect: biological process

The process in which the anatomical structures of muscle are generated and organized.

Genes whose perturbation gives this phenotype (2):
- dpf3 (double PHD fingers 3): (disrupted) twu34Tg + MO1-dpf3 ZDB-PUB-080908-6
- lamc1 (laminin subunit gamma 1): (delayed) lamc1<ti263a/ti263a> ZDB-PUB-100112-30

Further genes annotated to more specific terms (7):
- dvl2 (dishevelled segment polarity protein 2)
- fzd7a (frizzled class receptor 7a)
- gja3 (gap junction protein, alpha 3)
- pbx4 (pre-B-cell leukemia transcription factor 4)
- rbx1 (ring-box 1, E3 ubiquitin protein ligase)
- robo1 (roundabout, axon guidance receptor, homolog 1 (Drosophila))
- wwtr1 (WW domain containing transcription regulator 1)

Identifier: GO:0048644
Parent terms: is a animal organ morphogenesis; part of muscle organ development
Child terms with annotated genes: muscle tissue morphogenesis (7)
